Fatty acids
Homo sapiens, Harmonizome dataset Reactome Pathways 2024

Link: https://reactome.org/PathwayBrowser/#/R-HSA-211935
Set type: pathway
Association: protein-pathway associations from curated pathways
Measurement: association by literature curation

Genes (15):
CYP4F8, CYP2F1, CYP2B6, CYP4B1, CYP4F12, CYP4A22, CYP2A13, CYP4F2, CYP4F22, CYP4A11, CYP4F3, CYP4F11, CYP2J2, CYP2D6, CYP2A7
